RALGDS
Homo sapiens, miEAA, miRTarBase mature

microRNAs (5):
- hsa-miR-183-5p
- hsa-miR-186-5p
- hsa-miR-335-5p
- hsa-miR-374a-5p
- hsa-miR-615-3p
